Creb1 (cAMP responsive element binding protein 1) (part 2 of 5)
Mus musculus, UniBind robust binding sites

Method: ChIP-seq peaks with a well-placed motif match, within 1000 bases of a transcription start site; from most of the collection's experiments

Genes with a site, most supported first, continued:
Suv39h1 Rbm3 Rbm3os Ebp Med14 Gm14634 Cul4b Thoc2 Haus7 Mecp2 Fam3a Cmc4 Mtcp1 Brcc3 Atp7a Apool Huwe1 Syap1 Eif2s3y Ddx3y Rpl7 ENSMUSG00000102766 Poglut2 Bivm Cflar
Cyp20a1 Bard1 Atic ENSMUSG00000093956 Arpc2 Rnf25 Stk36 Stk11ip Mff ENSMUSG00000097564 Cab39 Kdsr Ccnt2 2900009J06Rik Xpr1 4930523C07Rik ENSMUSG00000104111 Cacybp 4933417C20Rik Mettl13 Creg1 Aldh9a1 Dedd Dcaf8 Dusp23
Cox20 ENSMUSG00000086350 Tmem63a Cnih4 Lyplal1 Atf3 Esr1 Pcmt1 Adat2 Pex3 Pde7b Slc16a10 Zbtb24 Smpdl3a Gcc2 Mypn Jmjd1c Nrbf2 Sumo3 Gm49325 Tmem259 Mbd3 Rexo1 Timm13 Gna11
Zfp938 Nfyb Slc41a2 Arl1 Gm4925 Lta4h Nr2c1 Ndufa12 Tmcc3 Nudt4 Nup107 Usp15 ENSMUSG00000099088 Gm4129 Cdk4 Stat6 Gls2 Spryd4 Cnpy2 Smarcc2 Mir8105 Pym1 Ap1b1 Znrf3 Urgcp
Fignl1 Xpo1 Nudcd2 Hmmr Sqstm1 Jade2 Rad50 Mrpl22 Zfp39 ENSMUSG00000086063 Rnf187 Rasd1 Tmem11 Natd1 Cox10 ENSMUSG00000087497 Hs3st3a1 Dvl2 Rabep1 Ncbp3 Nlk Ksr1 Nf1 Suz12 Taf15
Znhit3 Med13 Trim37 Gm11491 Mrps23 Tob1 Mrpl10 Lrrc46 Hdac5 Mir8101 Taco1 ENSMUSG00000085255 Snord104 Gm22711 ENSMUSG00000105884 Amz2 Sstr2 Vcf1 Mtnap1 Jpt1 Exoc7 Cyth1 Pycr1 Metrnl Bcap29
Immp2l Sptssa Sec23a Daam1 Rhoj Syne2 Pals1 Susd6 Gm47941 Zfyve1 Mideas Tmed10 Gm47819 Flvcr2 Cpsf2 Ndufb1 Coa8 Bag5 Tmem179 Mtr Zscan12 H2bc22 H2ac22 ENSMUSG00000106281 H3c3
H2ac5-ps ENSMUSG00000106595 E2f3 Wrnip1 Dtnbp1 Kif13a Ninj1 Faf2 Pcbd2 Hnrnpa0 Hnrnpk Rmi1 Ctsl Zfp738 Slf1 2210408I21Rik Fam151b Zfyve16 Zbed3 Aggf1 Slc30a5 Srek1 Pdhb Gm47794 Chchd1
ENSMUSG00000097577 Ndst2 Kat6b Slmap Ogdhl Prxl2a Gmfb Hnrnpc Ipo4 Mtmr6 Spryd7 Dnajc15 Bora Mzt1 Fbxo4 Mtmr12 Golph3 Marchf6 Rnf19a Mtbp Mrpl13 Sqle Ptk2 Gm49066 Triobp
Ccdc134 Rtl6 5031439G07Rik Atxn10 Dennd6b Gm5475 Slc11a2 Map3k12 Pam16 Coro7 Dnaja3 Anks3 Dnaaf8 Nagpa Clec16a Litaf Bfar Pphln1-ps1 Pdxdc1 Med15 Bdh1 Gm15743 Dynlt2b Lrrc58 Nfkbiz
Arl6 4930547E14Rik Btg3 D16Ertd472e Donson Gm10785 Smim11 Setd4 1600002D24Rik Psmg1 Mpc1 Map3k4 4732491K20Rik Zfp40 Jmjd8 Phf1 Cuta Nudt3 Fance Trp53cor1 Mtch1 Ndufv3 Pknox1 ENSMUSG00000093323 Gm50455
Zfp763 Pfdn6 Wdr46 Prrc2a Gm17705 Ddx39b Cchcr1 Tcf19 ENSMUSG00000073405 BC023719 Gabbr1 Tnfrsf21 Taf8 Ptprs Mllt1 Nudt12 Arhgap12 Epc1 Esco1 Rmc1 Spata24 Gm50318 Yipf5 Lars1 Prrc1
Nars1 Ier3ip1 ENSMUSG00000117732 Gm50209 Tmx3 Chka ENSMUSG00000082848 Aip Tmem134 Rad9a Gm30082 Pold4 Gpr137 Bad Mark2 Taf6l Sdhaf2 Cpsf7 Fam111a ENSMUSG00000086213 Hoga1 Slc25a28 BC037704 Entpd7 Erlin1
ENSMUSG00000117848 Kazald1 Stn1 Pdcd4 Cacul1 Meig1 Acbd5 Zmynd19 Edf1 Tmem141 Sec16a 0610009E02Rik Cercam Tbc1d13 Fubp3 Slc2a8 Rab14 Baz2b Itprid2 Zc3h15 Ctnnd1 Slc35c1 Commd9 Srp14 Chac1
Nusap1 Oip5 Bloc1s6 Bloc1s6os Crls1 Gm14104 Kat14 Pet117 Trib3 Pxmp4 4930405A21Rik Rpn2 Mroh8 Zhx3 Snx21 Elmo2 Arfgef2 Zfp64 Rbm38 Zfand1 Actl6a Bbs7 Cetn4 Gm43439 Afg2a
Nudt6 Spry1 Gm42922 Commd2 Ssr3 ENSMUSG00000048916 Gfm1 Mfsd1 Ppm1l Etfdh 4930579G24Rik Tmem154 Ubqln4 Lamtor2 Pygo2 Il6ra Gm42809 Dennd4b Prkab2 Trim33 Lamtor5 Strip1 ENSMUSG00000078604 Dnai3 Fubp1
1810013D15Rik Asph ENSMUSG00000092724 Tmem67 Ube2j1 4933421O10Rik Smu1 Stoml2 ENSMUSG00000096974 Slc25a51 Tdrd7 Erp44 Invs Klhl9 Gm26566 Urod Rps8 Gm26330 Snord55 Ipo13 Zfp69 Ndufs5 Yrdc 1110065P20Rik Stk40
Zmym4 Iqcc Dnajc8 Pithd1 Kdm1a Tmco4 Necap2 Cplane2 Pramel12 Fbxo44 Fbxo2 Dffa Kif1b Errfi1 1700045H11Rik Nadk Ube2j2 ENSMUSG00000106269 Tomm7 Agap3 ENSMUSG00000104190 Nub1 2900005J15Rik Slc5a6 Atraid
Gm43312 D5Ertd579e ENSMUSG00000052154 Cdkl2 Uso1 Idua Gm42596 ENSMUSG00000106191 Rbm19 Ddx54 Rita1 Naa25 Zcchc8 Denr Nupr2 Asl Ywhag Lrwd1 Alkbh4 Ap4m1 Zfp68 Gm42815 Trrap Dlx6 Tmem106b
Lsm8 ENSMUSG00000106874 Impdh1 Klhdc10 Cyren Casp2 Zfp862-ps Mturn Gm28402 Vmn1r4 Vopp1 Nr2c2 Srgap3 Gm44081 Tsen2 Mkrn2 Tmcc1 Marchf8 Gm44957 Gm43863 Zfp9 Clstn3 Parp11 Gpr19 2810454H06Rik
Leng1 Gm15929 Leng9 Rpl28 Zscan18 Trim28 Relb Smg9 Dedd2 ENSMUSG00000108523 Egln2 Rab4b Gmfg Pepd Cep89 Faap24 Uri1 Ccne1 Zfp975 Fuz Pih1d1 Aldh16a1 Kdelr1 Chsy1 Chaserr
Zfp710 Wdr73 Gm44995 Gm34821 Pgm2l1 Relt Gm23100 Ctr9 Usp47 Btbd10 Gga2 Tnrc6a Ino80e Hirip3 Kctd13 Mgmt Irf7 Dusp8 ENSMUSG00000109958 Cars1 ENSMUSG00000086828 Trappc5 Gm45231 Mir7654 Lsm1
Bag4 Brf2 Tti2 Snord13 Leprotl1 Tnks Fat1 ENSMUSG00000110409 Lsm4 Myo9b Haus8 Tpm4 Slc10a7 Rbmxl1 Smad1 Brme1 Cc2d1a Tnpo2 Heatr3 Mir7071 Aktip Nlrc5 Cfap20 Nae1 Ca7
Ctcf Slc7a6 Cyb5b Tmem170 Dnaaf1 Hsdl1 Cox4i1 Emc8 Gm27021 Pgbd5 Cwf19l2 Birc3 Pde4a Qtrt1 Gm16853 Zfp809 Herpud2 Gm29642 Vps26b Ncapd3 Tirap Msantd2 Commd4 Uaca Tle3
ENSMUSG00000074256 Usp3 Rora Fbxo9 Snx14 U2surp Gm28424 Atp1b3 Rpl29 ENSMUSG00000092915 Mir191 Prkar2a Cdc25a Csrnp1 Rpl14 Rp2 Zfp182 Slc25a5 Rpl39 Zbtb33 Rtl8a Rpl10 Vbp1 Prkx Snx12
Armcx6 Txlng Msl3 Uty Pcmtd1 Sgk3 Cox5b Gls Stk17b Als2 ENSMUSG00000093843 Tmem169 Pecr Smarcal1 Gm29358 Ctdsp1 Scg2 Hdac4 Rbbp5 6030442K20Rik ENSMUSG00000096712 Timm17a Ivns1abp ENSMUSG00000100954 Swt1
Trmt1l Arpc5 Acbd6 Tor3a Slc19a2 Mgst3 Tomm40l Pex19 Drc8 Ahctf1 ENSMUSG00000073486 ENSMUSG00000102234 Sash1 Rab32 Hbs1l Rev3l Traf3ip2os1 Sesn1 Anapc16 Ascc1 Dnajc12 Pofut2 Gm10941 ENSMUSG00000095615 Sbno2
Map2k2 Txnrd1 Nopchap1 Tmem19 Cnot2 Gm31593 Irak3 Tmbim4 Baz2a ENSMUSG00000092626 Sanbr Ccng1 Clint1 Lsm11 Rack1 Gm25296 Mgat1 Rmnd5b Sap30l 2010001A14Rik Zfp692 Arf1 Snap47 Jmjd4 Top3a
Smcr8 Myh10 Snord118 Mpdu1 Mir1934 Nlgn2 Tmem256 Bacc1 Arrb2 Cxcl16 Zmynd15 Kif1c Inca1 Zfp3 Cluh Sgsm2 Ovca2 Nufip2 Poldip2 Vma12 Rffl Pex12 ENSMUSG00000096205 Supt4a Akap1
Psmb3 Odad4 Dnajc7 Kat2a Atp6v0a1 Naglu Mlx ENSMUSG00000065251 Rundc3a Hexim2 Arf2 Mettl2 Ddx5 Kpna2 Cep112 Arsg ENSMUSG00000087259 Nt5c Grb2 Ubald2 Sec14l1 Rptor Mafg Cenpo Ptrhd1
Itsn2 Gm3625 Rock2 Ahr Gm48236 Fkbp3 Pole2 Gm47545 Pygl F730035M05Rik Zbtb1 Rdh11 Cox16 Entpd5 Bbof1 Irf2bpl Galc Gm47439 Nrde2 ENSMUSG00000088789 Ckb Ppp1r13b Brf1 9230104M06Rik Gdi2
Ero1b Smim13 Hivep1 Gm33195 5033430I15Rik Atxn1 Nfil3 Rab24 Grk6 ENSMUSG00000021557 ENSMUSG00000114526 Zfp459 Pde4d Flnb Anxa7 Tasor Wapl ENSMUSG00000115007 Mdp1 Xpo4 Sap18 Mir3077 Mipep Mipepos Sacs
Elp3 Esco2 Rcbtb2 Mtrf1 Pibf1 Dis3 Uchl3 Cct5 Atpsckmt Mtdh Gm34529 ENSMUSG00000097232 Med30 Ntaq1 Adcy8 Ago2 Zfp623 Plec Cyc1 C030006K11Rik 1110038F14Rik Cby1 Fam227a Tomm22 Pacsin2
Cdpf1 Pim3 Tmt1a Sp1 Hoxc10 Zc3h7a Cep20 Eif4a2 Opa1 Atp13a3 Pcyt1a Abhd10 Cep97 Paxbp1 4931406G06Rik Atp5po ENSMUSG00000087190 Brwd1 ENSMUSG00000117289 Synj2 Agpat4 Wtap Paqr4 Noxo1 Gfer
Tsr3 Gnptg Crebrf Akap8l Zfp81 Hnrnpm H2-Ob Hspa1b Hspa1l Hspa1a Csnk2b Gpank1 Mrps18b Ppp1r10 H2-T10 ENSMUSG00000092277 F630040K05Rik Rrp36 Mrps10 Ticam1 Ypel5 Strn Cdc42ep3 Map4k3 ENSMUSG00000054957
Eml4 Rhoq Usp14 Osbpl1a Epb41l4aos Gm23639 Hspa9 Phax Aldh7a1 Nedd4l Afg3l2 Psmg2 Cep76 Seh1l Gm26910 Tcf4 Lipg Haus1 Zfp407 Cndp2 Mrpl21 Ighmbp2 Kmt5b Clcf1 ENSMUSG00000117873
Bbs1 4930481A15Rik Snx32 Pola2 Esrra Ganab Eml3 Rom1 Eef1g Asrgl1 ENSMUSG00000024658 2410080I02Rik Tjp2 Rcl1 ENSMUSG00000098742 Hectd2 Tnks2 Fgfbp3 Aldh18a1 Fbxw4 Borcs7 4921504E06Rik Sapcd2 Npdc1 Dnlz
ENSMUSG00000086779 Pkn3 Endog Dolpp1 Crat Ptpa Stom Tnfaip6 Stam2 Pkp4 Wdsub1 Cd302 Nostrin ENSMUSG00000086813 Selenoh Med19 Tmx2 Gm28635 Zdhhc5 Hipk3 Eif3m Chp1 Exd1 Zfp106 Pdia3
Catsper2 Tmem87b Stk35 Naa20 Fam110a Uqcc1 Dhx35 Stk4 Rab22a Ppp4r1l-ps Gnas Psma7 Ss18l1 Helz2 Pex2 Tpd52 Hps3 Pik3ca Ankrd50 Tsc22d2 Mbnl1 Golim4 Gm37256 Ppid Lmna
Gon4l Scamp3 Adam15 Hax1 Gm19710 Crtc2 Prpf3 Gm26594 H2ac21 Gm15444 ENSMUSG00000106431 Sec22b Gm15999 Gstm5 4933431E20Rik Gstm1 Slc25a24 Gm19391 Dph5 A930005H10Rik Sec24b Ppa2 Gm43254 Znhit6 Lyn
ENSMUSG00000085558 Plekhf2 Ndufaf6 Ints8 Zfp292 Dnajb5 Rnf38 Zcchc7 Polr1e Tomm5 Alg2 Sec61b Smc2 Smc2os Ptbp3 ENSMUSG00000046145 Slc31a2 Cdk5rap2 Kdm4c ENSMUSG00000085482 Snapc3 Ift74 Mysm1 ENSMUSG00000086251 Dynlt5
Mast2 Ctps1 Lsm10 AU040320 Ncdn Zmym6 Phc2 Khdrbs1 Snora73a Snhg3 Gpr3 Hnrnpr Luzp1 Micos10 Ube4b Spsb1 Dffb Cep104 Prkcz Dvl1 A630072M18Rik Rsbn1l Abcb8 Fastk Paxip1
Eif2b4 Snx17 Ablim2 Tmem128 Qdpr Lap3 Med28 Ppargc1a Slain2 Srd5a3 Spmap2l Naaa ENSMUSG00000098711 ENSMUSG00000098793 5430416N02Rik Gm42690 Abraxas1 Gm43514 Gm35315 Ankle2 ENSMUSG00000104970 Cit Pebp1 Rilpl2 Atp6v0a2
Sfswap ENSMUSG00000104873 Chchd2l2 Vkorc1l1 Gusb Castor2 Gm15627 Tbl2 Baz1b Hip1 Tmem120a Dtx2 Polr2j Lamtor4 Eif3b Actb Daglb Ptcd1 Cpsf4 Usp12 ENSMUSG00000104845 Gtf3a Tes Ahcyl2 Smkr-ps
Zc3hc1 Copg2 ENSMUSG00000085321 Tmem140 Wdr91 Luc7l2 Zfp786 Ccdc126 Creb5 Chn2 Abcg2 Rmnd5a Pcgf1 Smyd5 Timcc Eogt Arl8b Setd5 Gt(ROSA)26Sor Bms1 Zfp248 Pex26 Ndufa9 Dusp16 Gprc5a
Ipo8 2610017A05Rik Nat14 Zfp784 Ccdc9 Cic Pld3 2310022A10Rik Timm50 Supt5 Paf1 Med29 Capns1 Gm17077 Usf2 Zfp719 Ap2a1 Sergef Fan1 Pex11a Wdr93 Cib1 Gdpgp1 Ngrn Ucp2
Atg16l2 Tead1 ENSMUSG00000085945 Eef2k Sh2b1 Zfp764l1 Gm21974 Vkorc1 Tacc2 Plekha1 ENSMUSG00000086108 Fam53b Eef1akmt2 Phrf1 Taldo1 Tnfrsf23 Tpcn2 Arglu1 Cul4a Pcid2 Slc9d1 Dcun1d2 ENSMUSG00000107742 Ppp1r3b Gm45469
Arrdc2 Pgls Elmod2 ENSMUSG00000097194 Matcap1 ENSMUSG00000110611 Gm5914 Cog8 Nip7 Nfat5 Psmd7 ENSMUSG00000097812 Dnmt1 Tyk2 Cdkn2d Rab3d Ccdc159 Tmem205 Aplp2 Vps11 Ift46 Snx33 Cox5a Fam219b ENSMUSG00000097445
Kif23 Dennd4a Lactb Ccnb2 Gm44503 Dnaaf4 Arpp19 Cilk1 Slc17a5 Ttk Snhg5 Plscr1 Xrn1 ENSMUSG00000097777 ENSMUSG00000102097 Nmnat3 Cep70 Gm38327 Dbr1 Stag1 Cep63 Anapc13 Hyal3 Naa80 Rhoa
Tcta Wdr6 Gorasp1 Ttc21a ENSMUSG00000111639 ENSMUSG00000110834 Dynlt3 Efnb1 2810403D21Rik Gnl3l Tsr2 Rbbp7 Lypla1 Gm37988 Tmem14a Prim2 1700001G17Rik Snord89 Il1r1 Ndufb3 Hycc2 Idh1 Rpe Gmppa Usp40
Gpc1 Dusp28 Thap4 Atg4b Pam Rnu4atac ENSMUSG00000107722 Mcm6 Nucks1 Etnk2 Zbtb41 Ptgs2 Ptgs2os Ptgs2os2 Mr1 Rabgap1l Vamp4 Gm16548 Alyref2 ENSMUSG00000091993 ENSMUSG00000094668 Igsf8 Gm37542 Rrp15 ENSMUSG00000097784
Flvcr1 ENSMUSG00000097845 Rmnd1 Dcph1 Aig1 Gm26577 Stx7 Mfsd4b3-ps Gtf3c6 ENSMUSG00000065870 Snord3a P4ha1 Hk1 Hk1os Rufy2 Cabcoco1 Tfam Rab36 Agpat3 Cstb Ap3d1 Pias4 Mfsd12 Washc4 Cry1
Fbxo7 ENSMUSG00000097692 ENSMUSG00000054027 Gas2l3 Tbk1 Gm4178 Pip4k2c Ormdl2 Sarnp Mtmr3 Ube2d-ps Tmed4 Ppia Spred2 B3gnt2 Aff4 Tnip1 ENSMUSG00000087347 2810021J22Rik Mprip Flcn ENSMUSG00000087249 Gm45605 Akap10 Snord49b
Snord49a 2410006H16Rik Zkscan6 Gabarap Bcl6b Dph1 Rpa1 Smyd4 Lhx1 Mtmr4 Mmd Hlf Cox11 Stxbp4 Fam117a Gm11521 Msl1 Klhl11 Atxn7l3 Grn Kansl1 Tanc2 Pitpnc1 Abca8b Acox1
Ten1 Tnrc6c Gps1 Rfng Ccdc57 Ogfod3 Hexd Narf Rab40b Fn3k Tbcd Rhob Laptm4a Odc1 Adi1 Arl4a Arl4aos Strn3 Heatr5a Cfl2 ENSMUSG00000113209 Mis18bp1 Vcpkmt Actr10 Arid4a
3110056K07Rik Zbtb25 Hspa2 4930426I24Rik Atp6v1d Eif2s1 Dlst Atxn3 Syne3 Adss1 Cep170b Pacs2 Net1 Trim27 Zscan26 Gmnn Dusp22 Serpinb6a 4930447K03Rik ENSMUSG00000114732 Gcnt2 Tmed9 B4galt7 Macroh2a1 Gm47602
Fancc Zfp456 Gm28041 Rasa1 Polk Cert1 Enc1 Mrps16 Adk Sfmbt1 Glt8d1 Spcs1 Shld2 Ero1a Gch1 Atg14 Ktn1 Tmem260 Supt16 ENSMUSG00000097533 Lrp10 ENSMUSG00000115767 Ngdn ENSMUSG00000097997 ENSMUSG00000098626
Fdft1 Fzd3 Slc39a14 Xpo7 Fndc3a Cog3 Kbtbd6 Ndfip2 Zfr Otulinl Dap Ropn1l Gm49208 Tspyl5 ENSMUSG00000098308 ENSMUSG00000099958 Zfp41 Zftraf1 Gcat Tab1 Sco2 Ano6 Slc38a2 Gm38144 Rapgef3
Senp1 ENSMUSG00000097150 Fkbp11 Dip2b Pou6f1 Gm49492 Cbx5 Mapk1 Thap7 Gm49785 Comt Txnrd2 2510009E07Rik Fetub Acap2 Zfp148 1700007L15Rik Itgb5 Slc49a4 ENSMUSG00000086324 Kpna1 Rabl3 Gtf2e1 Gtpbp8 Atg3
Slc35a5 Bbx Mir99ahg Hemk2 Chaf1b Ets2 Mx2 Tmem181a Pde10a BC002059 Zfp960 ENSMUSG00000098164 6330415G19Rik Ccnf Mlst8 Msrb1 Haghl Rpl10a Gm49889 Stk38 Ppil1 Gm50068 BC004004 Gm36199 Zfp101
Tapbp Gm19412 Slc39a7 Rxrb Gm20427 H2-DMa Atf6b Vars2 Polr1c Yipf3 Tjap1 Mocs1 Gm20540 Yju2 Gm16712 Khsrp Fer A930002H24Rik Rab31 Yipf4 Fez2 ENSMUSG00000117361 Msh2 Ppp1r21 Mib1
Garem1 Brd8 Kif20a Ythdc2 Atp8b1 Tubb6 Ldlrad4 4930445N18Rik Tshz1 Ppp6r3 ENSMUSG00000097233 Fads1 Dagla Smarca2 Pank1 Marchf5 Sorbs1 Frat2 Sufu Slk Smc3 Gm50402 Pdzd8 ENSMUSG00000092655 Fam107b
4930426L09Rik Pip4k2a Nelfb Uap1l1 Tsc1 Nup188 Dolk Tor1a Exosc2 Angptl2 Arpc5l Scai Arl6ip6 Prpf40a Metap1d Scrn3 Cirsr Ypel4 Ssrp1 P2rx3 Mtch2 Psmc3 Gm13778 Cd82 Alkbh3os1
Cat Eif2ak4 Sppl2a Ttl ENSMUSG00000087151 Ddrgk1 Flrt3 Ralgapa2 Tbc1d20 Mcts2 Gss ENSMUSG00000085010 Eif6 Gm16098 Nfs1 Romo1 Blcap Sys1 Snai1 Stx16 Zgpat Arfrp1 Phc3 Mfn1 Larp1b
Slc7a11 5031434O11Rik Gm38200 Rapgef2 6430573P05Rik 1700113A16Rik Slc25a44 Ash1l Dap3 Fdps Flad1 Shc1 Tdrkh Zfp687 ENSMUSG00000085956 ENSMUSG00000088185 Arln 4933405D12Rik Usp53 Pitx2 Tet2 Gm42567 Metap1 Rap1gds1 2410004B18Rik
Zranb2 ENSMUSG00000105834 Cth Ndufaf4 Lyrm2 Arhgef39 Nans Tbc1d2 Tex10 Klf4 Whrn C630043F03Rik ENSMUSG00000054351 Pde4b Mier1 Ndc1 Tut4 Cc2d1b Gm12743 Ipp Gpbp1l1 Exo5 Cap1 Trit1 Dnali1
Ptp4a2 Ptpru Rcc1 Wasf2 Cep85 Ldlrap1 Syf2 Capzb Dnajc16 Agtrap Mtor Slc25a33 ENSMUSG00000084807 H6pd Slc35e2 Cdk6 Dbf4 Slc25a40 Snhg26 Mpv17 Ppp1cb Rgs12 Cpeb2 Ugdh N4bp2
Dcun1d4 Exoc1 Paqr3 Hnrnpd Gpat3 Arhgap24 Slc10a6 Zfp605 Ep400 Gm15559 ENSMUSG00000104576 Tchp Mlxip Ccdc62 Gm42838 Gm42884 Ssc4d Gm43012 A430033K04Rik Gm15739 Slc7a1 2210417A02Rik Fam3c 2210408F21Rik 0610030E20Rik
1700003E16Rik Wdr54 Bola3 Tex261 Sfxn5 Alms1 Pcbp1 Snrnp27 Bhlhe40 0610040F04Rik Zfp637 Adipor2 Rad52 ENSMUSG00000097831 Lpcat3 Lrp6 Aebp2 Gm15873 Hspbp1 Gm45133 Zfp787 Qpctl Snrpd2 Ppp1r37 Clptm1
Zfp94 Zfp428 Dmac2 ENSMUSG00000087371 Dyrk1b Plekhg2 Zfp146 Gm5113 Scn1b Pdcd2l AI987944 Gm17102 Mef2a AU020206 Det1 ENSMUSG00000108791 Ccdc89 Clns1a Rsf1os2 Slco2b1 Plekhb1 P2ry2 Ccp110 ENSMUSG00000053358 Cfap46
Gm16201 Echs1 Mtg1 Tspan4 Mcoln1 Map2k7 Gm49320 Ing1 F10 Champ1 Mcph1 Rnf122 Ubxn8 Pcm1 Asah1 Casp3 Primpol Wwc2 Zfp866 Gm20422 Slc25a42 Upf1 Rab8a Gm16091 Hmox1
Adgrl1 Rnaseh2a ENSMUSG00000118643 Get3 Itfg1 Phkb Lonp2 Cyld Rpgrip1l Fto Psme3ip1 Rspry1 Tango6 Vps4a Gm16208 Pdf Zfp821 Aars1 Hsbp1 Cdt1 Acsf3 Gm39271 Fsaf1 Gnpat Tmem123
Mtmr2 Bkgd Pin1 Yipf2 Timm29 Bbs9 Nfrkb Hspa8 Rnf26 Gm26737 Gm49380 Dpagt1 Zpr1 Bco2 Il18 Dixdc1 Rdx Poglut3 Cul5 Gm16124 Bbs4 Hexa Celf6 Fem1b Ints14
Dop1a Slc35g2 Pccb Dusp7 Hemk1 Rbm5 Qars1 Dhx30 Elp6 Tgfbr2 Plcd1 Slc25a38 Trak1 Higd1a ENSMUSG00000111079 2010315B03Rik Ppp2r3d Gm6787 Cdk16 Aifm1 Rtl8b Irak1 Mir718 Mir5132 Pola1
Diaph2 Armcx1 Armcx3 Kdm5d Rb1cc1 ENSMUSG00000090031 Arfgef1 Paqr8 6720483E21Rik Phf3 Rev1 Uxs1 Aox3 Bmpr2 Nrp2 ENSMUSG00000094050 Cul3 Trip12 Actr3 Pfkfb2 Gm29427 Rassf5 Slc41a1 Camsap2 Zfp281
Platr23 Aspm Kifap3 Mpzl1 ENSMUSG00000095752 Cfap126 Pea15a Tagln2 Cdc42bpa Gm32250 Ifngr1 E030030I06Rik Ptprk Ncoa7 ENSMUSG00000046463 Rpf2 Bend3 Gopc Gja1 Ado ENSMUSG00000112619 Cisd1 Smarcb1 Cirbp Pwwp3a
Klf16 Abhd17a Gm29093 Sirt6 Gm38560 Dram1 Slc17a8 Bltp3b Mir1931 Hal Amdhd1 Ccdc38 Rlig1 Yeats4 Gm48772 ENSMUSG00000112716 Gm48591 Xpot Ppm1h Tsfm Cd63 Selenom Kremen1 Zmiz2 Acyp2
Ebf1 Gm37695 Zfp62 Zfp354c Mir7671 Fnip1 Alkbh5 Aldh3a2 Aurkb Vamp2 Kdm6bos Plscr3 Med11 Ube2g1 Pitpna Ssh2 Unc119 Rhot1 ENSMUSG00000064856 ENSMUSG00000098943 ENSMUSG00000105025 ENSMUSG00000099291 ENSMUSG00000104856 Vezf1 Gm15892
Cbx1 Cdk5rap3 D030028A08Rik Rnd2 Gm22000 Bptf Abca5 Galk1 Trim47 Trim65 Gm11745 Mir1932 Oxld1 Ccdc137 Fn3krp Ddx1 Iah1 Prpf39 Lrr1 Atl1 Map4k5 Timm9 2700049A03Rik Gphn Gm48226
Rbm25 Riox1 Gm26571 Aldh6a1 Lin52 Mlh3 Adck1 Gm5655 Gtf2a1 Dglucy Trip11 ENSMUSG00000093579 Gm47650 Hsp90aa1 Gm26912 Tnfaip2 Tasor2 Akr1e1 ENSMUSG00000094772 ENSMUSG00000053499 Zkscan3 Acot13 Tdp2 1110046J04Rik Riok1
Cage1 Slc35b3 ENSMUSG00000096932 Gm47061 Simc1 Mxd3 ENSMUSG00000044081 Zfp65 Adgrv1 Ap3b1 Gm9776 Gcnt4 ENSMUSG00000097828 Ccno Mir449c Cdc20b Usp54 Nisch Sh3bp5 Btd Tspan14 Naa30 Rnase10 Emc9 Cbln3
Khnyn Ift88 Rcbtb1 Spata13 Rnaseh2b Mtmr9 Dock5 Fhip2b Dmtn Rb1 Rbm26 Dock9 Rictor Cplane1 Retreg1 9130401M01Rik Zhx1 Gm29394 Tmem71 Ndrg1 ENSMUSG00000091412 Dennd3 Oplah Scrt1 Gpt
Arhgap39 Csnk1e Sun2 Gm16576 Adsl Serhl Cyb5r3 Gm49463 Mcat Nup50 1810021B22Rik Trabd Gm49173 Tmem106c Pfkm Ddx23 Arf3 Rhebl1 Tamalin A330009N23Rik Soat2 Socs1 Snx29 Ppil2 Gnb1l
Rtl10 Gm49607 Ppp1r2 Osbpl11 Nsun3 Hspa13 Nrip1 Gm49226 Tiam1 Ifngr2 Scaf8 Sod2 Pdcd2 Chd1 Gm5165 Gm7072 Meiob Telo2 Lmf1 Lemd2 Gm49741 ENSMUSG00000117575 Cbs Gm20496 Dhx16
ENSMUSG00000092457 Slc25a27 Cyp39a1 Vegfa Gtpbp2 Dnph1 Cnpy3 Uhrf1 Micos13 Alkbh7 Tgif1 Dpy30 Spast Birc6 Ltbp1 Cebpzos Thumpd2 Gm20939 Bambi Rock1 Wdr36 Slc35a4 Apbb3 Pcdh1 Gm23205
Arhgap26 Pggt1b Synpo 4930503L19Rik Stard6 Atp5f1a Pstpip2 Nfatc1 Gstp1 Kdm2a Lrfn4 Gm54420 Klc2 ENSMUSG00000117710 Sart1 ENSMUSG00000117959 Fibp Ppp2r5b Ehd1 Gm14963 Ppp1r14b Stip1 Atl3 Uqcc3 Fen1
Tmem258 Vps13a ENSMUSG00000046388 Minpp1 Gm54639 Exoc6 Add3 ENSMUSG00000118369 Acsl5 4930449E18Rik Sfxn4 Rbm17 Stam Stamos ENSMUSG00000086340 Tubb4b Snapc4 Surf6 Tor1b Mapkap1 ENSMUSG00000108210 Ccdc148 Marchf7 Ifih1 Gca
Cdca7 Mtx2 Ift70b Calcrl Ptpmt1 ENSMUSG00000091037 Madd Nr1h3 ENSMUSG00000087018 Tcp11l1 Pax6 Ccdc34 Disp2 Shc4 Gabpb1 ENSMUSG00000098024 Trpm7 Bub1 Mrps26 4930473A02Rik Mavs Jag1 Dstn Nxt1 Zfp120
Slc52a3 Zfp341 ENSMUSG00000097602 Edem2 Cnbd2 Scand1 Rbl1 Plcg1 Ncoa5 Zmynd8 Slc9a8 Ptpn1 Rae1 Pag1 ENSMUSG00000106584 Dnajc19 Intu Hspa4l Jade1 ENSMUSG00000103843 Serp1 Eif2a Tiparp 4931440P22Rik Rarres1
Fnip2 4930589L23Rik Trim2 Gatb ENSMUSG00000085527 Prcc Naxe Mir1905 Rusc1 Efna1 ENSMUSG00000097515 Gm42463 Mrpl9 Oaz3 Pip5k1a Hipk1 St7l Capza1 Gm43435 Tmem167b Prmt6 Synpo2 Casp6 Hadh Nfkb1
Nbn Osgin2 Ccnc Bach2 C9orf72 ENSMUSG00000084828 Galt Rusc2 Hint2 Grhpr Slc44a1 Dnajc25 ENSMUSG00000092345 Wdr31 Dnai4 Spata6 Atpaf1 Lrrc41 Uqcrh Prdx1 Mutyh Toe1 Dmap1 Hivep3 Foxo6
Pabpc4 Meaf6 Gm12932 Mnmip1 Sfpq Ak2 Zbtb8a ENSMUSG00000077323 Gm28872 Pdik1l Stmn1 ENSMUSG00000092812 Clic4 Nipal3 Iffo2 Plekhm2 Ubiad1 Exosc10 Pank4 Tmem240 1500002C15Rik Sdf4 B3galt6 Crot ENSMUSG00000099209
Gm37153 Tmem243 Psmc2 Dnajc2 Gm43566 Kmt2c Tyms Depdc5 Wfs1 Zfp518b Gm43020 Sepsecs Anapc4 Commd8 Polr2b Noa1 ENSMUSG00000089809 Vamp9 ENSMUSG00000087611 1700016H13Rik Aff1 Btbd8 Dipk1a Galnt9 Chek2
Hscb Oasl1 Gm13822 Mlec Pop5 Dynll1 ENSMUSG00000086368 Anapc5 Hcar2 Snrnp35 Srrt Zkscan1 Cnpy4 Taf6 Snx8 Pan3 Gm15411 B3glct Pdk4 Ndufa5 Asb15 Zfp800 Klrg2 Hoxa1 Hotairm1
ENSMUSG00000098537 Plekha8 Gars1 Tigd2 Vamp5 Mat2a Particl Hk2 Tet3 Copg1 Cfap100 Xpc Lsm3 Lrig1 Edem1 Brk1 Sec13 Raf1 ENSMUSG00000107994 Csgalnact2 Gm5112 Phb2 Emg1 Mrpl51 Ncapd2
Rad51ap1 Ccnd2 Recql Golt1b Bhlhe41 Myadm Ppp6r1 Gm44878 Kmt5c Rasl2-9 ENSMUSG00000109080 Zfp582 Gm20715 Zik1 Zfp324 Tmem160 Gm44589 Slc1a5 Fbxo46 Ppp1r13l Ercc2 Rps19 Sertad1 Prx Zfp790
Cox7a1 Kmt2b Mir3569 Lsr Fam187b Zfp976 Zfp715 1700028J19Rik 2410002F23Rik Gm28496 Nosip Prrg2 Izumo1 Dbp Gas2 Ube3a Adamts17 Lrrc28 Mctp2 Idh2 Ttll13 Prc1 Whamm 3110040N11Rik Gm45845
Gm45016 ENSMUSG00000109383 Mex3b Numa1 Rhog Tmem9b 4930431P19Rik Parva Polr3e Slc68a2 Cdr2 Ndufab1 Kdm8 Il4ra Zfp747l1 Prr14 Pwwp2b Polr2l Snapc2 Lig4 4833411C07Rik ENSMUSG00000109291 Tubgcp3 4931415C17Rik Coprs
Ckap2 Eif4ebp1 Ppp2cb Gsr Acsl1 Ell Pik3r2 ENSMUSG00000100691 Rpl18a Ankle1 Nr3c2 Rnf150 Ddx39a Farsa Man2b1 Nup93 Herpud1 Gm15890 Polr2c Gins3 Cklf Tsnaxip1 Ranbp10 Kars1 Terf2ip
Mbtps1 Ccsap Gm45746 Gm10717 Panx1 Ldlr ENSMUSG00000097155 Septin7 Sdhd Timm8b Layn 4930550C14Rik Rcn2 Imp3 Ulk3 ENSMUSG00000094201 Parp16 Clpx Aph1b Vps13c Rnf111 Sltm Cgas Tent5a Tfdp2
Wdr82 Dag1 Uqcrc1 Map4 Ubp1 Cmtm8 Golga4 Wdr13 Tbc1d25 Timp1 Ube2a Mcts1 Xiap Rbmx Fmr1 ENSMUSG00000098736 Tafazzin Dnase1l1 Zmym3 Ercc6l Jpx Chmp1b2 Hmgn5 Tceal1 Acsl4
Vcf2 Sat1 Eif1ax Rnf138rt1 Zrsr2 Tcea1 ENSMUSG00000097797 Gm28095 Tmem70 Zfp451 Plekhb2 Neurl3 Tsga10 Gm26805 Rpl31 Myo1b Nab1 Nemp2 Orc2 Gm15834 Tmbim1 Abcb6 Fbxo36 Hjurp Arl4c
Macir Gm37779 Clasp1 Gm27184 Tmem185b Steap3 Ube2t Nav1 Dhx9 Soat1 2810442N19Rik Nme7 Blzf1 Gm10522 Ufc1 F11r Cep170 Acbd3 Ephx1 Mtarc2 Angel2 Cd46 Akap12 Fbxo30 ENSMUSG00000097007
Txlnb Gm20655 Nhsl1 Fyn Sim1 Herc4 ENSMUSG00000045391 Pcnt Lss Pttg1ip Gm47992 Pdxk Plpp2 Ndufs7 ENSMUSG00000089228 Sf3a2 Plekhj1 Gng7 Usp44 Metap2 Socs2 Gm47669 ENSMUSG00000111923 Bbs10 Rxylt1
Mir8104 Ddit3 ENSMUSG00000092384 LOC139637967 Myl6b Ykt6 Mdh1 Asb3 Erlec1 Trim41 Canx Cdkl3 Lyrm7 Anxa6 Atox1 Pemt Gm12273 Specc1 Pmp22 Rnf227 Fxr2 Zbtb4 Dlg4 Asgr2 Pfn1
Gm12319 Pimreg Wdr81 Myo1c Cpd Rab34 Bltp2 Sarm1 Heatr6 Ska2 Prr11 ENSMUSG00000095969 Nme2 Zfp652 Osbpl7 Gm11574 ENSMUSG00000085586 ENSMUSG00000093004 Pip4k2b Mir8102 Rpl19 Cdk12 Rab5c Stat5b Ezh1
Ccdc43 Map3k3 Cep95 Gna13 Slc16a6 Wipi1 Gprc5c Kctd2 Unk Mrpl38 Sphk1 Birc5 Cep131 Aspscr1 Hs1bp3 Wdr35 Adam17 Gm49586 Kidins220 ENSMUSG00000113774 Tmem18 Bzw2 Ankmy2 Agmo Hectd1
Nfkbia Klhdc2 Nemf Nin Frmd6 ENSMUSG00000113900 Hif1a Gm39473 ENSMUSG00000097729 Numb Jdp2 Tgfb3 Gm48008 Gpatch2l Vipas39 Ahsa1 ENSMUSG00000106561 Psmc1 Gm15996 Sp8 Asb13 Pfkp Gm28155 Vps41 Sfrp4
Nkapl H2ac14-ps ENSMUSG00000105238 H2bc14 H3c11 H2bc7 H2ac7 ENSMUSG00000105924 Exoc2 1700011B04Rik Rreb1 Snrnp48 Eef1e1 Sirt5 Nol7 Ranbp9 Spin1 Sfxn1 Fbxl21 Naa35 Tut7 ENSMUSG00000114354 Gm47603 ENSMUSG00000102282 Zfp369
Srd5a1 Nsun2 Lpcat1 Arrdc3 Hexb 3830408C21Rik Smim15 Elovl7 Depdc1b ENSMUSG00000090358 Pelo Gm10734 Gm18945 Rarb Gm48162 Nudt13 Ppp3cb 1810062O18Rik Gm26660 Tkt Hacl1 Gm49387 Ankrd28 ENSMUSG00000089901 Psmc6
Ddhd1 Mir5131 Mapk1ip1l ENSMUSG00000114977 Gm49307 Gm37194 ENSMUSG00000096030 Thtpa Cab39l Setdb2 Tnfrsf19 Trim13 Xkr6 Dgkh Commd6 Fbxl3 Obi1 Spry2 Gpr180 Clybl Ttc33 ENSMUSG00000087532 Amacr Vps13b Ncald
Ubr5 Gm49312 Klf10 Trps1 Mir1907 Rad21 Tbc1d31 Fbxo32 Gm15943 Cyrib Asap1 Arc Gsdmd Gfus Ppp1r16a Foxred2 Gtpbp1 Poldip3 Rnu12 Selenoo C230037L18Rik Kif21a Rpap3 Ccdc184 Spats2
Cers5 Lima1 Cela1 Tns2 Atp5mc2 Mir688 Hnrnpa1 Mgrn1 Alg1 Snn A930007A09Rik Rrn3 Marf1 Spag6l Ppm1f Slc25a1 Prodh Dgcr8 2510002D24Rik Gm28539 Yeats2 Alg3 Eef1akmt4 Eef1ece2 Eif4g1
Snx4 Hspbap1 Nxpe3 Crybg3 Mis18a Runx1 ENSMUSG00000116927 Vps26c A630089N07Rik Gm21926 Tagap1 Rsph3a Gm1604a Zfp54 Zfp994 Flywch2 Tbc1d24 Abca3 Abca17 Unkl Smim29 ENSMUSG00000116884 Tcp11 Gm50238 ENSMUSG00000002250
Mapk14 Zfand3 Zfp871 ENSMUSG00000091968 Cyp4f41-ps Zfp472 H2-K2 Nrm Mir1894 Gnl1 Prr3 ENSMUSG00000089849 Slc35b2 Abcc10 Zfp318 Tbc1d5 Fem1a Rpl36 Emilin2 Xdh Qpct Cox7a2l Zfp36l2 Ttc7 4833418N02Rik
Cul2 ENSMUSG00000117573 ENSMUSG00000086287 Gm41693 Cd14 Zmat2 Diaph1 Fchsd1 Rnf14 Spry4 ENSMUSG00000118257 Prelid2 Rbm27 Gm4013 Tcerg1 Tnfaip8 Rps14 Sec11c Mppe1 Rpl17 Gm23301 Snord58b Smad2 Zfp516 Rttn
Mir6359 ENSMUSG00000117739 Frmd8 Men1 Hnrnpul2 Tmem138 Cyb561a3 Dtx4 C730002L08Rik 1110059E24Rik Abhd17b Plpp6 Spata6l Ermp1 Stambpl1 Kif20b Rpp30 Pcgf5 Hhex Pgam1 Npm3 Gm15491 Armh3 4930505N22Rik Nt5c2
Cfap43 Gsto1 ENSMUSG00000092966 Itprip Tcf7l2 Prdx3 Echdc3 Ankrd16 Abi1 Nsmf ENSMUSG00000092845 Dpp7 Bmyc Gm13563 Pmpca Entr1 Notch1 Agpat2 Wdr5 Ddx31 Gtf3c4 Ntng2 6530402F18Rik Set Eeig1
Snora65 Zbtb43 Lhx2 Zeb2 Gm13470 Dcaf17 Mettl8 Map3k20 Lnpk ENSMUSG00000087205 Sestd1 Dusp19 Ddb2 Gm10800 Traf6 Arl14ep Dnajc17 Zfyve19 Snap23 Coxfa4l3 Slc27a2 Ap4e1 Stard7 ENSMUSG00000103957 Ckap2l
Gm14023 Cds2 Tmx4 Gins1 Psmf1 Chmp4b Eif2s2 Tgm2 Gm14302 Gm20458 Ube2c ENSMUSG00000086453 Ube2v1 Cebpb Zbp1 Zfp971 Uckl1 Fabp5 Zfp639 ENSMUSG00000085655 Mccc1 Mccc1os Anxa5 1810062G17Rik Mir7009
4930577N17Rik Elf2 Spart Rsrc1 Ift80 Smc4 Cd1d1 Krtcap2 Trim46 Cks1b Atp8b2 Ints3 Snapin S100a3 Aph1a Gm38227 ENSMUSG00000097299 ENSMUSG00000097539 Polr3gl Bcl9 Dennd2c Rhoc Ddx20 Dram2 Cept1
Ampd2 Atxn7l2 Sort1 Gm12523 Rtca Arhgap29 ENSMUSG00000057359 Mir760 ENSMUSG00000105057 Selenof Hs2st1 Sh3glb1 Zzz3 Cryz Tyw3 Rab2a Virma Usp45 Slc35a1 Ube2r2 Tln1 Creb3 Ncbp1 Tstd2 Coro2a
Abca1 Ecpas Hsdl2 Ttc39b Psip1 Alg6 Zyg11b ENSMUSG00000095676 Slc2a1 Zmpste24 Macf1 Oscp1 Sh3bgrl3 Pafah2 Paqr7 Man1c1 Lypla2 Id3 Aldh4a1 Ddi2 Plod1 2510039O18Rik Fbxo6 Per3 Gpr153
Rpl22 Gnb1 Krit1 Ankib1 Pmpcb ENSMUSG00000088359 Il6 Nsd2 Tnip2 Add1 Mir7036b Bod1l Stim2 Tec Antxr2 Gm42759 Mrps18c Helq Gm43511 Hsd17b11 Gm15446 Acad12 Gm38102 Psmd9 Kntc1
Rsrc2 Gm43661 Pitpnm2 Cdk2ap1 Rilpl1 Gm43034 Tctn2 Mettl27 Bcl7b Hspb1 Orai2 Fis1 Ufsp1 Mir8116 Mblac1 Fam20c Dnaaf5 ENSMUSG00000086873 Zfp316 BC030343 Rac1 Usp42 Arpc1b Rasl11a Slc46a3
Pon2 Asb4 Gm20619 C1galt1 Gpr85 Mdfic Cav2 Gm42852 Garin1b Tspan33 Rncr4 Lncpint Slc35b4 Akr1b10 Cald1 Stmp1 Trim24 Tpk1 Avl9 Rpia Usp39 Tmem150a Ggcx Suclg1 Pole4
Tmem43 Chchd4 ENSMUSG00000045095 Sumf1 Camk1 Hrh1 Plxnd1 Spsb2 Gm17088 Hebp1 H4c16 Gm43969 H2aj ENSMUSG00000105415 Cmas Ppfibp1 Dennd5b Gm45841 Gm36371 Zfp110 1810019N24Rik Pnma8c Zfp180 B9d2 Sptbn4
Zfp607b Zfp382 Zfp788 Ftl1 ENSMUSG00000110350 Gm27252 Lysmd4 1700112J16Rik Arpin Vps33b Tmem126a Gm44907 Lipt2 Dnhd1 Dennd5a Zbed5-ps Cyp2r1 Tmc7 Rexo5 Eri2 Mettl9 Nsmce1 Xpo6 Mvp Zfp688
Zfp629 Tial1 Nsmce4a Lhpp Glrx3 Fuom Ap2a2 Nadsyn1 Ccnd1 Pnpla6 3930402G23Rik Fbxo25 Plat Gpat4 ENSMUSG00000103925 Ddhd2 Gm17484 Dlc1 Cyp4v3 Irf2 Gm16675 Atp13a1 Gmip Pbx4 Babam1
Gtpbp3 Arhgap10 ENSMUSG00000097882 Trmt1 Trir Gpt2 Slc12a4 Zfhx3 Phlpp2 Gm17344 Vac14 Ldhd Cotl1 Zdhhc7 A130014A01Rik Banp Gm27011 Ccdc82 Taf1d Raver1 ENSMUSG00000086016 ENSMUSG00000111497 Siae Spa17 D630033O11Rik
Nectin1 Ddx6 Pafah1b2 Dnaja4 Tspan3 ENSMUSG00000095956 ENSMUSG00000052143 ENSMUSG00000095738 Snx1 Rab8b Mindy2 Gm10642 Adam10 Leo1 Gm47430 Bckdhb Gm36278 Trpc1 Armc8 Nck1 Mrpl3 Alas1 Gm33564 Tex264 Ifrd2
Gm16343 Pfkfb4 Gm38004 Nbeal2 Glb1 Tmppe ENSMUSG00000052724 Azi2 Exog 4930516B21Rik Ctnnb1 Ulk4 ENSMUSG00000110863 Gm14493 Usp11 Wdr44 Lonrf3 Slc25a14 Atp11c Tmem185a Mamld1 Slc6a8 Flna F8 Fundc2
ENSMUSG00000099189 Pbdc1 Chm Nxf2 Prps1 Col4a5 Eya1 Sdhaf4 ENSMUSG00000102495 Bag2 Slc67a2 Gm8357 Pde6d Dars1 Dstyk Rabif Lamc1 Rnasel Ier5 Axdnd1 Mrps14 Rc3h1 Pigc Gm38304 Tfb2m
Cnst Srp9 Gm37800 Smyd2 Nenf Utp25 Hsd11b1 ENSMUSG00000099208 Ulbp1 Ust ENSMUSG00000097352 Arhgap18 Nt5dc1 Cep57l1 Sec63 Prep Hnrnph3 Pbld2 Gm26576 4930543I11Rik Zfp280b Dnmt3l Apc2 Lmnb2 Gadd45b
Cactin BC024063 Aldh1l2 Nuak1 Gm47962 Gm48195 Tmpo Krr1 Saxo6 Cand1 B4galnt1 Dtx3 Gm52965 Drg1 Rnf185 8430429K09Rik Tcn2 Ccdc117 Mrps24 Polm Fbxo48 Eldr Pno1 Dnaaf10 Papolg
ENSMUSG00000084769 Rps27a Clhc1 Ubtd2 Rnf145 Rufy1 Carinh Larp1 Rai1 Gid4 Atpaf2 Shmt1 Map2k3 Map2k3os Mapk7 Gas7 Tmem107 Kdm6b Pld2 ENSMUSG00000072768 Ankfy1 Camkk1 4732414G09Rik Fam222b Aldoc
Utp6 Psmd11 Lig3 Gm11423 Dusp14 Ggnbp2 Bcas3os2 Gm26439 Gdpd1 Dynll2 Ankrd40 Cacna1g Spop Phb1 Vps25 Coa3 Cntd1 Arhgap27 Nsf Tlk2 Ern1 Map2k6 Sox9 Nherf1 Atp5pd
Srp68 Rnf157 Mfsd11 Srsf2 Tmc8 Pgs1 Cbx4 Nploc4 Pcyt2 Fasn Efr3b Gm48558 Lpin1 Arhgap5 ENSMUSG00000064489 ENSMUSG00000064663 Gm22973 Zfp36l1 Gm47863 Gstz1 Pomt2 Slirp ENSMUSG00000079036 Calm1 Ccdc88c
Lgmn Btbd7 Vrk1 Cyp46a1 Rcor1 Traf3 Tex22 Lgals8 Gng4 Psma2 Mrpl32 Mplkip Epdr1 Zkscan8 H4c9 ENSMUSG00000104750 Gm11382 Gm48703 Cdyl Fars2 Lyrm4 ENSMUSG00000114800 Mylip Tpmt Kdm1b
Dek ENSMUSG00000114681 Fam120a Gadd45g Syk Ctla2b Gm49392 Ctla2a Gm49391 Ptdss1 Mterf3 Zfp429 Zfp85 Tent4a ENSMUSG00000113790 Zfp825 Gm49763 Rfesd ENSMUSG00000089827 ENSMUSG00000114554 Gm55122 Scamp1 Gm5086 Gtf2h2 Ocln
